# all-trans-retinol binding (GO:1904768)

Organism: Homo sapiens
Source: miEAA, GO Annotations indirect mature

microRNAs (103):
- hsa-miR-6128
- hsa-miR-1299
- hsa-miR-6503-5p
- hsa-miR-3158-5p
- hsa-miR-765
- hsa-miR-4438
- hsa-miR-4755-3p
- hsa-miR-5589-5p
- hsa-miR-4701-5p
- hsa-miR-3663-5p
- hsa-miR-4651
- hsa-miR-3147
- hsa-miR-6819-5p
- hsa-miR-6890-3p
- hsa-miR-711
- hsa-miR-6779-5p
- hsa-miR-197-3p
- hsa-miR-4728-5p
- hsa-miR-4667-3p
- hsa-miR-1233-5p
- hsa-miR-7154-3p
- hsa-miR-411-5p
- hsa-miR-6766-5p
- hsa-miR-6812-5p
- hsa-miR-3689a-3p
- hsa-miR-6854-5p
- hsa-miR-491-5p
- hsa-miR-7107-3p
- hsa-miR-4751
- hsa-miR-6883-5p
- hsa-miR-6747-5p
- hsa-miR-4784
- hsa-miR-6721-5p
- hsa-miR-7151-3p
- hsa-miR-3166
- hsa-miR-509-3-5p
- hsa-miR-3689c
- hsa-miR-588
- hsa-miR-6758-5p
- hsa-miR-4472
- hsa-miR-4435
- hsa-miR-6742-5p
- hsa-miR-548s
- hsa-miR-1273h-5p
- hsa-miR-4447
- hsa-miR-6807-5p
- hsa-miR-6756-5p
- hsa-miR-3689b-3p
- hsa-miR-6504-3p
- hsa-miR-1304-3p
- hsa-miR-4527
- hsa-miR-6737-5p
- hsa-miR-4716-5p
- hsa-miR-6887-3p
- hsa-miR-4524a-3p
- hsa-miR-129-5p
- hsa-miR-6785-5p
- hsa-miR-6131
- hsa-miR-4418
- hsa-miR-3151-5p
- hsa-miR-4306
- hsa-miR-4732-3p
- hsa-miR-4781-3p
- hsa-miR-1273h-3p
- hsa-miR-608
- hsa-miR-4771
- hsa-miR-30b-3p
- hsa-miR-3150b-3p
- hsa-miR-6780a-5p
- hsa-miR-335-5p
- hsa-miR-6856-5p
- hsa-miR-874-5p
- hsa-miR-4664-5p
- hsa-miR-185-5p
- hsa-miR-376b-3p
- hsa-miR-6799-5p
- hsa-miR-4749-3p
- hsa-miR-6881-3p
- hsa-miR-4731-5p
- hsa-miR-875-3p
- hsa-miR-342-5p
- hsa-miR-4425
- hsa-miR-3187-3p
- hsa-miR-149-3p
- hsa-miR-619-5p
- hsa-miR-4524b-3p
- hsa-miR-6506-5p
- hsa-miR-6804-5p
- hsa-miR-5089-5p
- hsa-miR-509-5p
- hsa-miR-6823-5p
- hsa-miR-877-3p
- hsa-miR-6796-5p
- hsa-miR-134-3p
- hsa-miR-5193
- hsa-miR-7106-5p
- hsa-miR-6832-5p
- hsa-miR-376a-3p
- hsa-miR-6753-3p
- hsa-miR-6778-5p
- hsa-miR-6078
- hsa-miR-4644
- hsa-miR-7705
